Organism: Drosophila melanogaster
Source: FlyBase phenotype annotations (phenotypic class, or the anatomical structure affected)
Aspect: phenotypic class

Genes whose perturbation gives this phenotype (6):
- Hsp70Bc (Heat shock protein 70 Bc): Hsp70Bc<+t14> (adult stage, male limited, heat sensitive) PMID:11404055
- Npc1a (Niemann-Pick type C-1a): Npc1a<1> PMID:18579730
- JmA: JmA<1> PMID:2114381
- Trxr1 (Thioredoxin reductase 1): Trxr1<G0477> (recessive) PMID:11796729
- JmY (Ju-myoY): JmY<1> PMID:2517284; JmY<2> PMID:2114381; JmY<2> PMID:2517284
- Ets21C (Ets at 21C): Ets21C<Δ10> (adult stage) PMID:31167145

Further genes annotated to more specific terms (8):
- slo (slowpoke)
- Sh (Shaker)
- Indy (I'm not dead yet)
- mt:CoI (mitochondrial Cytochrome c oxidase subunit I)
- sni (sniffer)
- bgm (bubblegum)
- eEF1alpha1 (eukaryotic translation elongation factor 1 alpha 1)
- Hk (Hyperkinetic)

Phenotype: abnormal aging
Phenotype that is any abnormality in aging.
Identifier: FBcv:0000384
Synonyms: aging defective
Parent terms: is a phenotype
Child terms with annotated genes: decreased speed of aging (2); increased speed of aging (6)
